Organism: Homo sapiens
Source: singleCellBase
Tissue: Brain

Markers, PMID 31315641 (1):
- EOMES (eomesodermin)

Markers, PMID 31168097 (2):
EMX1, PAX6

Markers, PMID 31168097 (1):
FOXG1

Markers, PMID 31619793 (39):
ORC6, TYMS, CREB5, HES1, RAD51AP, TUBA1B, PC, SOX3, HES4, DHFR, TK1, SMC4, AMBN, CENPK, PBK, ATAD2, NUSAP1, TTYH1, PTN, FABP7, PCLAF, EMX2, SLC1A3, GINS2, IFI44L,
H2AX, GPC1, SPC25, MYBL2, LHX2, HOPX, CDCA5, GLI3, DMRTA2, CDT1, OLFM3, CDK1, RRM2, CA12

Markers, PMID 31619793 (38):
- ARL6IP1 (ARL6 interacting reticulophagy regulator 1)
- ASPM (assembly factor for spindle microtubules)
- AURKA (aurora kinase A)
- AURKB (aurora kinase B)
- BIRC5 (baculoviral IAP repeat containing 5)
- CC2
- CCNB1 (cyclin B1)
- CCNB2 (cyclin B2)
- CDC
- CDC20 (cell division cycle 20)
- CDKN3 (cyclin dependent kinase inhibitor 3)
- CENPE (centromere protein E)
- CENPF (centromere protein F)
- CKAP2 (cytoskeleton associated protein 2)
- CKS2 (CDC28 protein kinase regulatory subunit 2)
- GTSE1 (G2 and S-phase expressed 1)
- H2AX (H2A.X variant histone)
- HMGB2 (high mobility group box 2)
- KNSTRN (kinetochore localized astrin (SPAG5) binding protein)
- MAD2L1 (mitotic arrest deficient 2 like 1)
- MKI67 (marker of proliferation Ki-67)
- NEK2 (NIMA related kinase 2)
- NUF2 (NUF2 component of NDC80 kinetochore complex)
- NUSAP1 (nucleolar and spindle associated protein 1)
- PBK (PDZ binding kinase)
- PIMREG (PICALM interacting mitotic regulator)
- PLK1 (polo like kinase 1)
- PRC1 (protein regulator of cytokinesis 1)
- PSRC1 (proline and serine rich coiled-coil 1)
- PTTG1 (PTTG1 regulator of sister chromatid separation, securin)
- RB1CC1 (RB1 inducible coiled-coil 1)
- SGO2 (shugoshin 2)
- SMC4 (structural maintenance of chromosomes 4)
- TOP2A (DNA topoisomerase II alpha)
- TPX2 (TPX2 microtubule nucleation factor)
- TUBB4B (tubulin beta 4B class IVb)
- UBE2C (ubiquitin conjugating enzyme E2 C)
- UBE2S (ubiquitin conjugating enzyme E2 S)

Markers, PMID 31619793 (39):
PTTG1, TYMS, HMGB2, CDK1, BIRC5, GTSE1, PBK, ASCL1, NUSAP1, CC2, DLX2, ASPM, SMC4, TUBB4B, H2AX, HMGB1, TPX2, TUBA1B, MKI67, CKS2, PCLAF, CENPE, UBE2T, PC, HES6,
UBE2C, PRC1, RRM2, HMGN2, TOP2A, ATAD2, CENPF, NUF2, SGO2, MAD2L1, C, CKAP2, HES5, SMC2

Markers, PMID 28757360 (1):
EOMES

Markers, PMID 29856954 (1):
- EOMES (eomesodermin)

Markers, PMID 31607568 (2):
- SMOC1 (SPARC related modular calcium binding 1)
- S100B (S100 calcium binding protein B)

Markers, PMID 32679030 (2):
- EOMES (eomesodermin)
- PPP1R17 (protein phosphatase 1 regulatory subunit 17)

Markers, PMID 32976764 (7):
LHX2 FOXG1 NHLH1 MAP2 NEUROD2 GAD2 EOMES

Markers, PMID 33008480 (2):
NHLH1 PPP1R17

Markers, PMID 31901251 (3):
NES PROM1 SOX2

Markers, PMID 31607568 (3):
CDC20, CDK1, MKI67

Markers, PMID 32557945 (5):
- PAX6 (paired box 6)
- RAX (retina and anterior neural fold homeobox)
- SFRP2 (secreted frizzled related protein 2)
- SIX6 (SIX homeobox 6)
- VSX2 (visual system homeobox 2)

Markers, PMID 32961131 (2):
CD19, PAX3

Cell type: Progenitor cells, Brain
Subtypes: Cortical intermediate progenitors; Dorsal forebrain progenitors; Forebrain progenitors; G2M/S dorsal progenitors 1; G2M/S ventral progenitors and ips; Intermediate progenitors; Progenitor-like cells; Proliferating progenitors; Retinal progenitor cells; Undifferentiated progenitors
Papers: CellSIUS provides sensitive and specific detection of rare cell populations from complex single-cell RNA-seq data | Individual brain organoids reproducibly form cell diversity of the Human cerebral cortex | Organoid single-cell genomic atlas uncovers human-specific features of brain development | Fusion of Regionally Specified hPSC-Derived Organoids Models Human Brain Development and Interneuron Migration | Human-Specific NOTCH2NL Genes Affect Notch Signaling and Cortical Neurogenesis
